46,XY complete gonadal dysgenesis
Drosophila melanogaster, Alliance of Genome Resources disease annotations

A gonadal dysgenesis that is characterized by a normal 46,XY karyotype along with a progressive loss of germ cells on the developing gonads of an embryo.

Identifier: DOID:14448
Synonyms: 46,XY DSD/46,XY CGD; 46 XY gonadal dysgenesis; 46, XY Gonadal Sex Reversal; 46,XY sex reversal; Pure Gonadal Dysgenesis 46,XY; Swyer Syndrome
Parent terms: is a gonadal dysgenesis; is a 46, XY Disorders of Sex Development
Child terms with annotated genes: 46,XY gonadal dysgenesis with minifascicular neuropathy (1); 46,XY sex reversal 9 (1); 46,XY sex reversal 3 (1); 46,XY sex reversal 8 (4); 46,XY sex reversal 7 (1); 46,XY sex reversal 10 (1); gonadoblastoma (12)
Evidence codes: IEA electronic annotation

Associated genes (2):
- hh (hedgehog): implicated via orthology, IEA based on DHH (Hsa); IEA based on Dhh (Mmu)
- kz (kurz): implicated via orthology, IEA based on DHX37 (Hsa)

Further genes annotated to more specific terms (19):
- Alp8 (Alkaline phosphatase 8)
- Alp7 (Alkaline phosphatase 7)
- Alp11 (Alkaline phosphatase 11)
- ftz-f1 (ftz transcription factor 1)
- Alp6 (Alkaline phosphatase 6)
- CG9436 (uncharacterized protein)
- Sox100B (Sox100B)
- Alp2 (Alkaline phosphatase 2)
- Alp5 (Alkaline phosphatase 5)
- Alp12 (Alkaline phosphatase 12)
- ush (u-shaped)
- Alp10 (Alkaline phosphatase 10)
- Alp1 (Alkaline phosphatase 1)
- CG10638 (uncharacterized protein)
- Alp9 (Alkaline phosphatase 9)
- Alp4 (Alkaline phosphatase 4)
- ARY (Aldo-keto reductase on Y)
- CG10863 (uncharacterized protein)
- phu (phurba tashi)
